Set: HP_DELAYED_CNS_MYELINATION
Species: Homo sapiens
Database: MSigDB 2026.2.Hs, Human Phenotype Ontology
Description: Delayed CNS myelination. Delayed myelination in the central nervous system. [https://orcid.org/0000-0002-0736-9199]
Exact source: HP:0002188

Members (233):
AARS1 ACTL6B ACY1 ADARB1 ADAT3 AFG2A AHDC1 AIFM1 ALDH3A2 ALDH5A1 ALDH6A1 ALDH7A1 ALG13 ALG14 ALG2 ALG9 AP3D1 ARF1 ARID1B ARNT2 ARX ASH1L ATP1A3 ATP6AP2 ATP9A
ATXN7L3 BAIAP2 BCS1L BMP4 BRAT1 C18orf32 CACNA1I CARS1 CCT3 CDC40 CDK19 CHAMP1 CILK1 CLCN3 CLCN7 CLPB CLTC CLTCL1 CNOT3 COG3 COPB2 CTNNB1 CUL3 D2HGDH DDX6
DHX30 DHX37 DNM1L DOHH EARS2 EIF2AK2 ELFN1 ELOVL4 EXOC8 EXOSC1 EXOSC2 EZH2 FAM177A1 FANCB FANCL FAR1 FBXL4 FBXO28 FCSK FDXR FOCAD FOXG1 FOXP1 FRMD5 FRMPD4
FZR1 GABRG2 GEMIN4 GET4 GLS GLYCTK GNAO1 GNB2 GOLGA2 GRIK2 GTF2H5 GTPBP2 H4C5 HCFC1 HIKESHI HIVEP2 HMBS HNRNPC HS2ST1 IER3IP1 INPP4A INTS11 ITGAV ITPA JKAMP
KCNC2 KCNH5 KCNN2 KCNT1 KDM1A KDM2B KDM6B KIDINS220 KIF5A LGI1 LIPT1 LIPT2 LMX1B MADD MDGA2 MDH2 MED16 MED17 MLYCD MMADHC MMUT MORC2 MPV17 MSL2 MTHFS
NACC1 NADK2 NAE1 NARS1 NCDN NEDD4L NEUROD2 NGLY1 NIPBL NMNAT1 NRCAM NRROS NUP133 NUP188 PEX7 PGAP1 PHACTR1 PIBF1 PIGS PIGU PKDCC PLAA PLPBP POGZ POLR2A
POLR3B POU3F3 PPIL1 PPP2CA PPP2R1A PPP2R5C PPP3CA PRMT7 PRUNE1 PTBP1 PURA RAB11B RAB3GAP1 RAP1GDS1 RBM8A RBSN RERE RFX7 RHOBTB2 RNF13 RNU4-2 RNU7-1 SCO2 SETD1A SHANK3
SIN3A SLC12A5 SLC16A2 SLC19A1 SLC1A2 SLC1A4 SLC2A1 SLC35A2 SLC35B2 SLC6A1 SMG9 SMPD1 SNAPIN SPOUT1 STXBP1 TAF13 TAF2 TBC1D24 TGFB1 TIMM22 TKFC TMEM106B TMEM147 TMEM163 TMEM240
TMEM63A TMEM63B TNPO2 TNR TPR TRA2B TRAPPC2L TRIM8 TRMT5 TRNT1 TRRAP TXN2 UBA5 UFC1 UGDH UGGT1 UNC13A UPB1 VPS11 VPS33A WARS1 WARS2 WDR83OS WWOX YME1L1
YRDC YY1 ZC4H2 ZFX ZMIZ1 ZNF148 ZNF335 ZNF526
